Organism: Xenopus tropicalis
Source: Alliance of Genome Resources disease annotations
Evidence codes: IEA electronic annotation

Associated genes (1):
- pex6 (peroxisomal biogenesis factor 6): implicated via orthology, IEA based on PEX6 (Hsa)

Disease: Heimler syndrome 2
A peroxisomal biogenesis disorder that is characterized by sensorineural hearing loss, generalised enamel hypoplasia of the permanent dentition with normal primary dentition, and nail defects and has material basis in compound heterozygous mutation in the PEX6 gene on chromosome 6p21.
Identifier: DOID:0080624
Synonyms: HMLR2; PBD4C; peroxisomal biogenesis disorder 4C; peroxisome biogenesis disorder 4C
Parent terms: is a autosomal recessive disease; is a peroxisomal biogenesis disorder
